UDP-galactose transmembrane transport
Candida albicans SC5314, Gene Ontology annotations

The process in which UDP-galactose is transported across a membrane.

Identifier: GO:0072334
Synonyms: UDP-galactose membrane transport
Parent terms: is a pyrimidine nucleotide-sugar transmembrane transport
Aspect: biological process
Evidence codes: IBA biological aspect of ancestor

Genes annotated directly (1):
- HUT1 (Hut1p): involved in, IBA
